Organism: Mus musculus
Source: Enrichr library MGI Mammalian Phenotype 2017
Set type: genes associated with a phenotype

Genes (47):
- Chst11 (carbohydrate sulfotransferase 11)
- Hs6st1 (heparan sulfate 6-O-sulfotransferase 1)
- Chsy1 (chondroitin sulfate synthase 1)
- Tbx5 (T-box 5)
- Ift88 (intraflagellar transport 88)
- Gas1 (growth arrest specific 1)
- Gli3 (GLI-Kruppel family member GLI3)
- Prickle1 (prickle planar cell polarity protein 1)
- Glce (glucuronyl C5-epimerase)
- Dlx6 (distal-less homeobox 6)
- Hoxd11 (homeobox D11)
- Sp3 (trans-acting transcription factor 3)
- Acvr1 (activin A receptor, type 1)
- Tbx15 (T-box 15)
- Bmpr1b (bone morphogenetic protein receptor, type 1B)
- Irf6 (interferon regulatory factor 6)
- Evx2 (even-skipped homeobox 2)
- Zeb1 (zinc finger E-box binding homeobox 1)
- Sox11 (SRY (sex determining region Y)-box 11)
- Alkbh1 (alkB homolog 1, histone H2A dioxygenase)
- Dlx5 (distal-less homeobox 5)
- Rspo2 (R-spondin 2)
- Inpp5e (inositol polyphosphate-5-phosphatase E)
- Ctsk (cathepsin K)
- Sfn (stratifin)
- Sc5d (sterol-C5-desaturase)
- Foxc1 (forkhead box C1)
- Plagl1 (pleiomorphic adenoma gene-like 1)
- Col2a1 (collagen, type II, alpha 1)
- Npr3 (natriuretic peptide receptor 3)
- Fgfr1 (fibroblast growth factor receptor 1)
- Cbfb (core binding factor beta)
- Cyp51 (cytochrome P450, family 51)
- Jag2 (jagged 2)
- Hoxd13 (homeobox D13)
- Shh (sonic hedgehog signaling molecule)
- Hoxd12 (homeobox D12)
- Lrp5 (low density lipoprotein receptor-related protein 5)
- Ror2 (receptor tyrosine kinase-like orphan receptor 2)
- Runx2 (runt related transcription factor 2)
- TP63
- Ihh (Indian hedgehog)
- Sall4 (spalt like transcription factor 4)
- Gja1 (gap junction protein, alpha 1)
- Ccp110 (centriolar coiled coil protein 110)
- Chuk (conserved helix-loop-helix ubiquitous kinase)
- Hoxa13 (homeobox A13)

Gene list: MP:0005306 abnormal phalanx morphology
